Organism: Homo sapiens
Source: Enrichr library Jensen TISSUES
Set type: genes or proteins expressed in a tissue or cell type
Resource: http://tissues.jensenlab.org/

Genes (33):
- BMP4 (bone morphogenetic protein 4)
- CHD7 (chromodomain helicase DNA binding protein 7)
- CHST15 (carbohydrate sulfotransferase 15)
- COCH (cochlin)
- CRLF1 (cytokine receptor like factor 1)
- DHX29 (DExH-box helicase 29)
- DLX5 (distal-less homeobox 5)
- FGF10 (fibroblast growth factor 10)
- FOXI1 (forkhead box I1)
- FUT2 (fucosyltransferase 2 (H blood group))
- GJB2 (gap junction protein beta 2)
- GPR26 (G protein-coupled receptor 26)
- GSC (goosecoid homeobox)
- HMX3 (H6 family homeobox 3)
- I6L893
- LRATD1 (LRAT domain containing 1)
- MSX1 (msh homeobox 1)
- MYCNOS (MYCN opposite strand)
- NECAB3 (N-terminal EF-hand calcium binding protein 3)
- NTN1 (netrin 1)
- OC90 (otoconin 90)
- OTOG (otogelin)
- OTOP1 (otopetrin 1)
- OTX1 (orthodenticle homeobox 1)
- PGRMC1 (progesterone receptor membrane component 1)
- POU3F4 (POU class 3 homeobox 4)
- REG1A (regenerating family member 1 alpha)
- RTEL1 (regulator of telomere elongation helicase 1)
- RTEL1-TNFRSF6B (RTEL1-TNFRSF6B readthrough (NMD candidate))
- SHC4 (SHC adaptor protein 4)
- SLC26A4 (solute carrier family 26 member 4)
- WFIKKN1 (WAP, follistatin/kazal, immunoglobulin, kunitz and netrin domain containing 1)
- XK (X-linked Kx blood group antigen, Kell and VPS13A binding protein)

Gene list: Semicircular_canal
